Organism: Homo sapiens
Source: miEAA, miRPathDB GO Biological process mature

microRNAs (88):
hsa-let-7b-5p, hsa-miR-106a-5p, hsa-miR-106b-5p, hsa-miR-1179, hsa-miR-1255a, hsa-miR-1255b-5p, hsa-miR-125a-5p, hsa-miR-125b-1-3p, hsa-miR-125b-5p, hsa-miR-126-3p, hsa-miR-128-3p, hsa-miR-133a-3p, hsa-miR-133b, hsa-miR-135a-5p, hsa-miR-138-5p, hsa-miR-139-5p, hsa-miR-141-3p, hsa-miR-143-3p, hsa-miR-145-5p, hsa-miR-146a-5p, hsa-miR-148b-5p, hsa-miR-153-3p, hsa-miR-155-5p, hsa-miR-15a-5p, hsa-miR-15b-5p,
hsa-miR-16-5p, hsa-miR-17-5p, hsa-miR-181a-5p, hsa-miR-181b-5p, hsa-miR-182-5p, hsa-miR-193a-3p, hsa-miR-193b-3p, hsa-miR-198, hsa-miR-199a-3p, hsa-miR-199a-5p, hsa-miR-19a-3p, hsa-miR-200a-3p, hsa-miR-200b-3p, hsa-miR-200c-3p, hsa-miR-200c-5p, hsa-miR-203a-3p, hsa-miR-204-5p, hsa-miR-205-5p, hsa-miR-20b-5p, hsa-miR-21-5p, hsa-miR-210-3p, hsa-miR-212-3p, hsa-miR-214-3p, hsa-miR-218-5p, hsa-miR-22-3p,
hsa-miR-221-3p, hsa-miR-222-3p, hsa-miR-23b-3p, hsa-miR-24-3p, hsa-miR-26a-5p, hsa-miR-26b-5p, hsa-miR-27a-3p, hsa-miR-27b-3p, hsa-miR-296-3p, hsa-miR-29a-3p, hsa-miR-29b-3p, hsa-miR-301a-5p, hsa-miR-328-5p, hsa-miR-331-3p, hsa-miR-34a-5p, hsa-miR-376c-3p, hsa-miR-422a, hsa-miR-429, hsa-miR-448, hsa-miR-451a, hsa-miR-486-3p, hsa-miR-491-5p, hsa-miR-494-3p, hsa-miR-505-5p, hsa-miR-518c-3p,
hsa-miR-583, hsa-miR-615-3p, hsa-miR-624-3p, hsa-miR-625-3p, hsa-miR-663a, hsa-miR-6885-5p, hsa-miR-708-5p, hsa-miR-744-5p, hsa-miR-92a-1-5p, hsa-miR-92a-2-5p, hsa-miR-92a-3p, hsa-miR-92b-3p, hsa-miR-96-5p

microRNA set: apoptotic signaling pathway
